Kinase: DDR1 (discoidin domain receptor tyrosine kinase 1)
Species: Homo sapiens
Database: KEA3, BioGRID 2021 library
Content: binding partners from BioGRID

Interacting proteins (22):
- CDC37 (cell division cycle 37, HSP90 cochaperone)
- CDH1 (cadherin 1)
- CDH2 (cadherin 2)
- ERBB2 (erb-b2 receptor tyrosine kinase 2)
- HNRNPL (heterogeneous nuclear ribonucleoprotein L)
- HSP90AA1 (heat shock protein 90 alpha family class A member 1)
- MAP3K10 (mitogen-activated protein kinase kinase kinase 10)
- MAPK6 (mitogen-activated protein kinase 6)
- MOV10 (Mov10 RNA helicase)
- NUDT3 (nudix hydrolase 3)
- NXF1 (nuclear RNA export factor 1)
- PIM1 (Pim-1 proto-oncogene, serine/threonine kinase)
- RGS2 (regulator of G protein signaling 2)
- SHC1 (SHC adaptor protein 1)
- SNAPIN (SNAP associated protein)
- SNRNP40 (small nuclear ribonucleoprotein U5 subunit 40)
- TK1 (thymidine kinase 1)
- TM4SF1 (transmembrane 4 L six family member 1)
- TNFRSF10B (TNF receptor superfamily member 10b)
- TTR (transthyretin)
- UBQLN2 (ubiquilin 2)
- VIRMA (vir like m6A methyltransferase associated)
